# olfactory behavior

Organism: Homo sapiens
Source: Gene Ontology annotations
Aspect: biological process
Evidence codes: IBA biological aspect of ancestor; IEA electronic annotation; ISS sequence or structural similarity

The behavior of an organism in response to an odor.

Genes annotated directly (3):
- SHANK1 (SH3 and multiple ankyrin repeat domains 1): involved in, IEA
- WFS1 (wolframin ER transmembrane glycoprotein): involved in, IEA
- CFAP69 (cilia and flagella associated protein 69): involved in, ISS; IBA; IEA

Further genes annotated to more specific terms (1):
- ADCY3 (adenylate cyclase 3)

Identifier: GO:0042048
Synonyms: behavioral response to scent; behavioral response to smell; behavioural response to odour; behavioural response to scent; behavioural response to smell; olfactory behaviour
Parent terms: is a chemosensory behavior
Child terms with annotated genes: olfactory learning (1)
